# myosin light chain kinase activity

Organism: Sus scrofa
Source: Gene Ontology annotations
Aspect: molecular function
Evidence codes: IBA biological aspect of ancestor; IEA electronic annotation

Catalysis of the reaction: ATP + myosin-light-chain = ADP + myosin-light-chain phosphate.

Genes annotated directly (3):
- MYLK (myosin light chain kinase): enables, IBA; IEA
- MYLK2 (myosin light chain kinase 2): enables, IEA; IBA
- MYLK3 (myosin light chain kinase 3): enables, IBA

Identifier: GO:0004687
Synonyms: myosin-light-chain kinase activity
Parent terms: is a protein serine/threonine kinase activity
